Cholinephosphate cytidylyltransferase (PCYT1B)
Therapeutic Target Database, clinical trial target

Gene: PCYT1B
Synonyms: Phosphorylcholine transferase; PCYT1B; CTP:phosphocholine cytidylyltransferase; CT; CCT
Class: Nucleotidyltransferase
EC number: EC 2.7.7.15
Function: Controls phosphatidylcholine synthesis.

Drugs by highest clinical status
Phase 3: CT-2584 (modulator)
Phase 1: Sphingosine (inhibitor)
Investigative: Cholesterol (activator)
